Gene set: TG(24:0/20:1(11Z)/24:1(15Z))
Species: Homo sapiens
Database: Harmonizome dataset HMDB Metabolites of Enzymes
Link: http://www.hmdb.ca/metabolites/HMDB47277
Set type: metabolite
Association: protein-metabolite associations by manual literature curation
Measurement: association by literature curation

Genes (34):
APOA1, APOA4, APOA5, APOB, APOC3, APOE, CD36, CEL, CES1, CETP, CPT1A, CPT1B, CPT2, DGAT1, DGAT2, LIPA, LIPC, LIPE, LIPF, LIPG, LPL, MGLL, MOGAT1, MOGAT2, MOGAT3,
MTTP, P4HB, PLB1, PNLIP, PNLIPRP1, PNLIPRP2, PNPLA3, PNPLA4, SLC27A1
